NB5
Homo sapiens, Enrichr library DepMap CRISPR GeneDependency CellLines 2023

Set type: genes whose CRISPR knockout reduces the fitness of a cancer cell line
Resource: https://depmap.org/

Genes (418):
AARS2, ADAT3, AIFM1, AK2, AKR1B15, ALG10, ANG, ANKRD11, ANKRD52, ANKRD65, AP3S1, APC, ARHGAP11A, ARID2, ARPP19, ASCC3, ASH2L, ASPM, ATG9A, ATMIN, ATP5MC2, ATP5PO, ATXN10, AURKAIP1, AVPR1A,
BARD1, BET1, BHLHE22, BIRC2, BNIP3, BRCA2, BRMS1, BTAF1, C1D, CALML6, CAND1, CANT1, CARM1, CBX1, CCDC43, CCDC47, CCNE1, CCT8L2, CD276, CDCA3, CDK5, CDS2, CEBPE, CEND1, CENPF,
CEP152, CEP350, CEP55, CEP57, CEP57L1, CEPT1, CFDP1, CHD8, CIT, CITED4, CNOT9, COA5, COA7, COX10, COX11, COX4I1, COX5B, CPAP, CRIPT, CTBP2, CTXN1, CWC25, CXCL2, CXXC1, CYB561,
CYC1, DARS2, DCP2, DCTN1, DDA1, DHRS13, DICER1, DMRTA2, DMRTB1, DNAAF5, DPH1, DPH2, DPH6, DPM2, DPPA5, DROSHA, DUSP22, DYNLT4, EAF1, ECHDC2, ECSIT, EDC4, EDF1, EED, EEF1A1,
EEFSEC, EFNA3, EHMT2, EIF3K, EIF3L, ELF2, ELK1, EMC4, EMC8, EPHA10, ERAL1, ERCC6L, EXOC2, EXOC4, EXOC8, FAF2, FAM50A, FBLIM1, FCGR1A, FCHO2, FERMT2, FOXO3B, FUBP1, GADD45GIP1, GALNT11,
GATC, GCN1, GLRX3, GLRX5, GOLT1B, GON4L, GPAT2, GPATCH1, GRN, GTSE1, H3-3B, H3C1, H3C7, HAP1, HCCS, HDAC2, HEATR3, HECTD1, HEXIM1, HIGD2A, HSPA14, HUS1, IL9R, IMMT, INHBE,
INS, INTS4, ISCA1, ISL1, KATNB1, KCND3, KDM1A, KDM8, KEAP1, KHSRP, KIF14, KMT5B, KNTC1, KPNA2, KRT8, KRT83, KRTAP17-1, KRTAP21-1, KRTAP23-1, KXD1, LAGE3, LARP1, LCE1F, LCE2C, LCE3A,
LCMT1, LENEP, LENG1, LENG8, LIMD2, MAEA, MAP4K2, MATR3, MCMBP, MDM2, MDM4, MEAF6, MED10, MED19, MED7, METTL17, MICOS10, MIX23, MRPL11, MRPL12, MRPL13, MRPL16, MRPL28, MRPL3, MRPL47,
MRPL54, MRPL58, MRPS2, MRPS25, MRPS26, MRPS30, MRPS33, MRPS35, MRPS6, MRPS7, MYBL2, MYG1, MYL9, MYO1H, NAA30, NAA35, NAA38, NAF1, NDE1, NDUFA1, NDUFA13, NDUFA2, NDUFA6, NDUFA8, NDUFA9,
NDUFAF3, NDUFAF4, NDUFB1, NDUFB11, NDUFB4, NDUFB5, NDUFB6, NDUFB8, NDUFS1, NDUFS3, NDUFV1, NFRKB, NFYA, NIPBL, NONO, NPEPPS, NPM1, NR2C2AP, NRBF2, NSRP1, NSUN4, ODF1, ORC3, OSBPL9, PALB2,
PARP1, PBXIP1, PC, PCNT, PDCD6IP, PDE6H, PDS5A, PDSS1, PHF12, PIK3CA, PILRB, PLA2G4F, PLEKHM1, PNISR, PNKP, POLR1G, POLR2M, POU2F1, PPA2, PPM1D, PPP1R35, PPP6C, PPP6R3, PRCC, PRDM10,
PRDX2, PRDX3, PRPF39, PRRC2A, PSPC1, PSTK, PTBP1, PTMS, RALGAPA1, RARS2, RASA2, RBSN, RHOC, RHOF, RIPK3, RNF11, RNF168, RNF40, RPL13A, RPL15, RPL21, RPL23A, RPL35A, RPL36A, RPL6,
RPL7L1, RPP25L, RPRD2, RPS10, RPS2, RPSA, RPUSD4, RRN3, RRP36, RSRC2, RTRAF, RTTN, SACK1C, SAP130, SCG5, SCYL1, SEPHS2, SEPSECS, SINHCAF, SLC16A1, SLC25A28, SLC25A38, SLC25A5, SLC25A51, SLC39A10,
SLX9, SMARCA4, SMG1, SMIM7, SNAP29, SNRNP48, SNRPA, SNRPD3, SOFU1, SP2, SPAG5, SPMAP1, SPRR1B, SPTSSA, SRRM2, SSBP1, SSBP3, STARD7, STRADB, SUMO2, SUZ12, SVBP, TACC3, TADA2A, TADA2B,
TADA3, TAL1, TBC1D10B, TBC1D31, TDP2, TEDC1, TEDC2, TEFM, TEKT4, TGFBRAP1, THAP5, THRAP3, TIMM50, TIMMDC1, TM4SF4, TMEM242, TMEM44, TOR2A, TOX4, TPRKB, TRAF2, TRAPPC13, TRIM61, TRMT61A, TSC22D2,
TUBA1A, TUBD1, TUBE1, TWNK, UBC, UBE2S, UBE2Z, UBR5, UFC1, UQCC3, USE1, USP18, VCF2, VMA21, VPS16, VPS36, VPS45, VPS52, VPS53, VPS54, VPS8, WAC, WAPL, WDR36, WDR48,
WDR70, XAGE3, XRCC2, YEATS2, YIPF5, YJEFN3, YWHAZ, ZC3H13, ZC3H4, ZEB2, ZFC3H1, ZFR, ZNF217, ZNF236, ZNHIT1, ZRANB2, ZW10, ZZZ3
